# fructose catabolic process

Organism: Homo sapiens
Source: Gene Ontology annotations
Aspect: biological process
Evidence codes: IEA electronic annotation; TAS traceable author statement

The chemical reactions and pathways resulting in the breakdown of fructose, the ketohexose arabino-2-hexulose.

Genes annotated directly (3):
- ALDOB (aldolase, fructose-bisphosphate B): involved in, IEA
- GLYCTK (glycerate kinase): involved in, TAS
- TKFC (triokinase and FMN cyclase): involved in, IEA

Identifier: GO:0006001
Synonyms: fructose breakdown; fructose catabolism; fructose degradation
Parent terms: is a fructose metabolic process; is a hexose catabolic process
